# inflorescence morphogenesis

Organism: Arabidopsis thaliana
Source: Gene Ontology annotations
Aspect: biological process
Evidence codes: IEA electronic annotation; IMP mutant phenotype

The process in which the anatomical structures of inflorescences are generated and organized. An inflorescence is the part of a seed plant body that is usually above ground and that can bear flowers.

Genes annotated directly (5):
- NAC036 (NAC domain containing protein 36): acts upstream of or within, IMP PMID:19962211
- ABCB20 (P-glycoprotein 20): acts upstream of or within, IMP PMID:35528937 | involved in, IEA
- ABCB6 (P-glycoprotein 6): acts upstream of or within, IMP PMID:35528937 | involved in, IEA
- BIG (auxin transport protein (BIG)): involved in, IMP PMID:17652113
- ER: involved in, IMP PMID:11910003

Identifier: GO:0048281
Parent terms: is a developmental process involved in reproduction; is a shoot system morphogenesis; is a post-embryonic plant morphogenesis; part of inflorescence development
